Organism: Sus scrofa
Source: Gene Ontology annotations
Aspect: biological process
Evidence codes: IEA electronic annotation

Genes annotated directly (1):
- GMNN (geminin DNA replication inhibitor): involved in, IEA

GO term: negative regulation of mitotic DNA replication initiation
Any process that stops, prevents or reduces the frequency, rate or extent of DNA replication initiation involved in mitotic DNA replication.
Identifier: GO:1903467
Synonyms: down regulation of DNA replication initiation involved in mitotic cell cycle DNA replication; down regulation of DNA replication initiation involved in mitotic DNA replication; down-regulation of DNA replication initiation involved in mitotic cell cycle DNA replication; down-regulation of DNA replication initiation involved in mitotic DNA replication; downregulation of DNA replication initiation involved in mitotic cell cycle DNA replication; downregulation of DNA replication initiation involved in mitotic DNA replication
Parent terms: is a negative regulation of DNA-templated DNA replication initiation; is a negative regulation of mitotic cell cycle DNA replication; is a regulation of mitotic DNA replication initiation
Regulates: negatively regulates mitotic DNA replication initiation
